Organism: Homo sapiens
Source: Enrichr library Enrichr Users Contributed Lists 2020
Set type: gene lists contributed by users
Resource: https://maayanlab.cloud/Enrichr

Genes (63):
AGTRAP, AKAP9, ARGLU1, ASH1L, CARF, CCNT2, CEP295, CRAMP1, CREBZF, DDX17, FNBP4, GPX1, GSTO1, KANSL1, KCTD7, KHDC4, KMT2E, LENG8, LUC7L2, LUC7L3, MDM4, NKTR, NPHP3, NR2C2, OGT,
PAXBP1, PILRB, PNISR, PNN, POGZ, PRPF39, RBM12B, RBM33, RHOG, SENP7, SF3B1, SREK1, SRRM2, SRSF11, TIA1, TSSK4, TUG1, UBN2, ZNF117, ZNF169, ZNF236, ZNF280D, ZNF292, ZNF354B, ZNF471,
ZNF490, ZNF518A, ZNF595, ZNF655, ZNF708, ZNF716, ZNF718, ZNF726, ZNF728, ZNF732, ZNF880, ZNF90, ZSCAN30

Gene list: Symbol
